Organism: Homo sapiens
Source: Enrichr library COMPARTMENTS Curated 2025
Set type: proteins located in a subcellular compartment
Resource: https://compartments.jensenlab.org/Search

Genes (1000):
AADAC, AARS2, AASDHPPT, ABCB10, ABCB7, ABCC12, ABHD11, ABHD12, ABLIM2, ACER2, ACER3, ACKR1, ACRV1, ACTRT1, ADAM19, ADCK2, ADCY2, ADGRB1, ADGRF5, ADRA1B, ADRB1, AFF2, AFG2A, AFG2B, AGGF1,
AGRP, AHDC1, AIMP2, AKAP14, AKAP7, AKR1C1, AKR1D1, ALG11, ALOX12, ALOX15, ALOX5AP, ALPK1, ANAPC13, ANKRD13A, ANKRD13D, ANKRD26, ANKRD53, ANKRD9, ANKZF1, ANO7, ANO9, ANTKMT, AOC2, AOX1, APOL2,
APOLD1, AQP5, AQP9, ARF4, ARFIP1, ARHGAP10, ARHGAP24, ARL16, ARL4D, ARMC1, ARMC9, ARMH3, ASGR2, ATE1, ATP10A, ATP13A3, ATP1A2, ATP1A3, ATXN7L3B, AUP1, AXDND1, BAMBI, BCL10, BCL2L12, BLOC1S5,
BLTP3A, BLTP3B, BOLL, BPIFB3, BRINP1, BROX, BSCL2, BZW1, BZW2, C2CD2L, CABLES1, CABP7, CACNA1A, CACNA1G, CACNA1S, CALCRL, CALN1, CAMK1D, CAMLG, CARD10, CARMIL2, CARMIL3, CARNMT1, CARTPT, CASD1,
CASTOR1, CASTOR2, CATIP, CCDC102B, CCDC116, CCDC117, CCDC15, CCDC18, CCDC28B, CCDC38, CCDC57, CCDC61, CCDC77, CCDC9, CCL3, CCN5, CCNB1IP1, CCNL1, CCSAP, CD164, CD209, CD247, CD302, CD96, CDC123,
CDC42SE1, CDC42SE2, CDIP1, CDK10, CDK11A, CDO1, CECR2, CELF3, CENATAC, CEP104, CEP112, CEP126, CEP44, CEP55, CEP95, CFAP144, CFAP161, CFAP210, CFAP65, CFAP77, CHFR, CIAO1, CIAO3, CIDEC, CIMIP2B,
CISD3, CLCF1, CLEC16A, CLEC18A, CLEC18B, CLEC18C, CLEC2D, CLEC4M, CLIC5, CLMP, CLN5, CLN8, CMC2, CMTR2, CNDP1, CNFN, CNKSR1, CNTF, CNTROB, COA8, COLGALT1, COPS9, CORO1B, CORO1C, CORO2B,
COX19, CPA4, CPEB2, CPLANE2, CPNE7, CRHR1, CRNN, CRPPA, CRYGC, CSAG1, CT55, CTBS, CTNNAL1, CTSO, CUTA, CYBC1, CYP4F2, CYP4F22, CYP4V2, CYP4Z1, DAO, DAOA, DAZ1, DCDC1, DCUN1D5,
DDN, DDTL, DDX18, DDX27, DEFB106A, DEFB106B, DENND10, DENR, DEPDC1, DEPTOR, DERL2, DERL3, DHRS7, DHRSX, DIP2B, DIPK2A, DIS3L2, DLGAP2, DMWD, DNAAF6, DNAJB5, DNAJC10, DNAJC12, DNAJC16, DNER,
DOLK, DONSON, DPY19L3, DPYD, DRAM1, DSCC1, DSTYK, DTNB, DTWD1, DTWD2, DUOX1, DUOX2, DUOXA1, DUOXA2, DUS1L, DUSP21, DYNAP, DZANK1, DZIP3, EARS2, EEA1, EFHB, EIPR1, ELOVL4, ELP6,
EMC10, EMC2, EMC3, EMC4, EMC6, EMC7, EML3, ENDOU, ENDOV, ENPP7, ENTPD2, ENTR1, ENTREP1, EPDR1, EPHA5, EPHX3, EPS8L3, ERH, ERICH3, ERMN, ESYT3, ETFRF1, EVI5, EXPH5, FAM110C,
FAM161A, FAM161B, FAM170A, FAM174B, FAM181A, FAM184A, FAM47E-STBD1, FAM53B, FAM76B, FAM8A1, FAM91A1, FASLG, FAT1, FBXO28, FBXO38, FCMR, FCRLA, FCRLB, FFAR4, FGFR1, FGFR2, FGFR4, FGFRL1, FHIP1B, FKBP10,
FKBP3, FLVCR2, FMC1-LUC7L2, FNIP1, FOXI3, FOXRED2, FPGT-TNNI3K, FRMD6, FSHB, FUBP3, G6PC1, GABPB2, GABRA2, GADD45B, GADD45G, GART, GAS2L1, GAS2L2, GATC, GEMIN6, GEMIN7, GFI1, GFUS, GGCT, GIMAP6,
GIMAP7, GIT2, GKN1, GLIPR2, GLYATL2, GNB1L, GPAT3, GPATCH11, GPBAR1, GPR137, GPR137B, GPR137C, GPR15, GPR155, GPR61, GPR62, GPR85, GRAMD2B, GRAMD4, GRM4, GRM6, GRM7, GSAP, GSDMA, GSDMC,
GSKIP, GSTA4, GYPC, H1-2, H2AC11, H2AC14, H2AC19, H2AC20, H2AC7, H2AZ1, H2AZ2, H2BW1, H2BW2, HAS2, HAS3, HDAC11, HELQ, HINFP, HMCES, HMGCLL1, HMGN2, HMGXB4, HOXC12, HPN, HRK,
HTN1, HTN3, HTR4, IFFO1, IFITM1, IFITM3, IFT122, IL26, ILDR1, INHBB, INKA1, INMT, IQCF1, IRGC, ITGA8, JAKMIP1, JMJD8, JTB, KANK2, KCNA3, KCNAB1, KCNC3, KCNE3, KCNG3, KCNIP1,
KCNIP2, KCNJ18, KCNK12, KCNK16, KCNQ5, KCNRG, KCTD17, KIFBP, KIR2DL4, KIRREL1, KITLG, KIZ, KLHDC1, KLHL1, KLHL15, KLHL24, KLHL31, KRTDAP, LACRT, LAPTM4A, LAPTM4B, LARGE1, LCE1D, LCP2, LDAF1,
LDAH, LEPROT, LILRB1, LIMCH1, LIN7C, LIPG, LMBR1, LMBR1L, LMTK2, LOC102724197, LOC102724428, LOXL3, LPCAT3, LRRC26, LRRC49, LRRC8B, LRRC8C, LRRC8D, LRRC8E, LRRC9, LRRTM1, LSM12, LYSET, LZTR1, MAB21L2,
MAGEA1, MAGEA2, MAGEA2B, MAL2, MAP10, MAP3K10, MAP3K4, MAP4K4, MAP9, MAPK15, MAPK8IP1, MARCHF4, MARCHF9, MARVELD2, MATCAP1, MBD3L2, MBLAC1, MCRIP1, MCRIP2, MCTS1, MDFIC, MEPCE, MERTK, METTL15, METTL16,
METTL18, METTL2B, METTL6, METTL8, METTL9, MFHAS1, MFSD8, MICALL1, MID2, MIDN, MINDY4, MIPOL1, MIURF, MMACHC, MMADHC, MMD2, MMP2, MMP27, MMUT, MN1, MNS1, MOCS3, MON1B, MON2, MORN4,
MPC1L, MPDU1, MPHOSPH9, MRAS, MRC1, MRNIP, MSMP, MT1E, MT1F, MTBP, MTCL2, MTMR11, MTSS1, MTURN, MUL1, MVD, MYADM, MYADML2, MYBPHL, MYEF2, MYO3A, N4BP2L2, NAA60, NAA80, NADK,
NAT14, NBDY, NCKAP5L, NCLN, NDRG3, NDUFAF8, NEBL, NEK3, NENF, NHERF4, NME6, NOD1, NOM1, NOMO2, NPAT, NPRL3, NPSR1, NRDC, NRDE2, NT5C1A, NUDT16L1, NUDT6, NUPR2, NUS1, OBI1,
OCA2, ODAD2, ODF2L, OPN3, OPN5, OR2A4, OSCP1, OSER1, OTULINL, PAGE4, PAIP2, PANO1, PANX1, PAQR4, PATE4, PBLD, PCID2, PCTP, PDCD10, PDE1B, PDE3A, PDLIM1, PDZD11, PDZD8, PEF1,
PER3, PET117, PEX10, PEX11G, PEX6, PFDN4, PGAP3, PGAP4, PGK1, PHB2, PHETA1, PHF13, PHF14, PHIP, PHYHIP, PIGB, PIGV, PIGY, PIH1D1, PKHD1L1, PLA2G3, PLA2G4B, PLAA, PLCD1, PLCL2,
PLD3, PLEK2, PLEKHA2, PLK5, PLPP2, PLPP3, PLPP5, PLTP, PMVK, PNMA1, POC1A, POC1B, POF1B, POFUT1, POMGNT1, POU2AF3, PPAN-P2RY11, PPIP5K2, PPP1R21, PPP1R35, PPP2CA, PRCD, PRDM10, PRDM11, PREX1,
PRICKLE3, PROM1, PRR11, PRSS16, PRSS33, PRSS36, PRSS50, PRSS57, PRX, PRXL2A, PTGFR, PTPRE, PTPRM, PUM3, PUS10, PUS7, PWWP2A, PXYLP1, PYROXD1, QKI, QRSL1, QTGAL, QTMAN, RAB11FIP4, RAB15,
RAB22A, RAB34, RAB39B, RABGAP1L, RADIL, RALGDS, RALY, RAP1GDS1, RAP2A, RASA4, RASAL1, RASGRP2, RASSF1, RBM20, RBM33, RBM38, RBM47, RD3, RDH11, REG4, RELCH, REP15, RET, RETREG3, RFTN1,
RGS1, RHBDF1, RHEB, RHEBL1, RHOH, RIPOR1, RIPOR2, RNF11, RNF122, RNF125, RNF130, RNF152, RNF26, RNF43, RNFT1, ROBO1, ROMO1, ROPN1B, RPE65, RPUSD3, RSRP1, RTKN2, RTL10, RTTN, RUFY4,
RUSC2, S100A14, S100A5, SAMD1, SAMD5, SCAMP5, SCAND3, SCAP, SCART1, SCD5, SCML2, SCO1, SCRN1, SCTR, SDF2, SDF2L1, SELENOF, SELENON, SELENOW, SEPHS1, SERAC1, SERPINA5, SERPINB2, SERPINB5, SERPINI1,
SERTAD3, SESN3, SETD4, SFRP1, SGCD, SGSM2, SGSM3, SH3BP1, SH3BP4, SH3RF1, SHARPIN, SIL1, SIMC1, SIRT4, SKOR2, SLC16A11, SLC17A3, SLC17A6, SLC1A5, SLC22A13, SLC22A14, SLC22A4, SLC25A12, SLC25A25, SLC25A36,
SLC25A51, SLC25A52, SLC26A7, SLC26A9, SLC27A5, SLC2A6, SLC30A1, SLC30A10, SLC31A1, SLC31A2, SLC35A5, SLC35D4, SLC35F1, SLC35G1, SLC37A1, SLC37A3, SLC37A4, SLC38A7, SLC39A14, SLC39A4, SLC39A8, SLC39A9, SLC41A3, SLC45A2, SLC50A1,
SLC52A3, SLC5A5, SLC5A7, SLC9A3, SLFN13, SLFN14, SLIT3, SMCHD1, SMIM14, SMIM22, SMIM26, SMIM29, SMIM30, SMIM45, SMYD5, SNX11, SNX13, SNX33, SPAAR, SPACA7, SPATA16, SPATC1, SPICE1, SPINDOC, SPINK2,
SPOUT1, SPRR4, SPSB1, SPSB2, SRARP, SRCIN1, SRPX2, SRSF1, SSH1, SSUH2, SSX2IP, ST3GAL2, ST6GALNAC1, STAC, STARD9, STC1, STIM2, STIMATE, STK25, STRN3, STYXL1, SUGCT, SULF2, SVEP1, SYNJ2BP,
TANGO2, TBC1D16, TBC1D24, TBC1D25, TBC1D31, TBC1D7, TBC1D8B, TBCCD1, TBPL2, TCP11, TCP11L1, TCTN3, TECRL, TENT5B, TEP1, TEX44, TEX9, TGFBR1, TGM3, TGM4, TGM6, THBS2, THBS3, TLE5, TLK2,
TLR1, TLR6, TM4SF5, TM9SF4, TMC8, TMCC2, TMCC3, TMEM100, TMEM120A, TMEM126A, TMEM127, TMEM131L, TMEM147, TMEM14A, TMEM167A, TMEM167B, TMEM170A, TMEM174, TMEM175, TMEM18, TMEM196, TMEM198, TMEM203, TMEM223, TMEM238L,
TMEM260, TMEM35A, TMEM39A, TMEM41B, TMEM59, TMEM67, TMEM68, TMEM87A, TMEM94, TMEM9B, TMTC3, TMTC4, TMX1, TNFRSF10A, TNFRSF1A, TNFRSF25, TNFSF12, TNFSF14, TNK1, TNMD, TOR1B, TP53I13, TP53INP2, TP53TG3F, TPD52,
TPD52L1, TPD52L2, TPPP2, TPRN, TRIM13, TRIM14, TRIM2, TRIM52, TRIM63, TRIM7, TRIM71, TRIOBP, TRMT2A, TRMT2B, TRPC4, TRPC6, TRPM1, TRPM6, TRPV3, TRUB2, TSKS, TSPAN32, TSSC4, TTC4, TTC7B,
TTL, TUB, TUNAR, TXNDC16, TXNDC17, TXNDC2, TXNDC8, UBAC2, UBE3B, UFSP1, UGCG, UGT2B28, UGT3A1, UMODL1, UNK, USPL1, UTF1, VASH1, VCX, VMA12, VMA22, VPS28, VPS36, VPS37B, VPS50,
VSTM2L, VWCE, WDR12, WDR37, WDR81, WDR83OS, WDR91, WNK3, WNT11, WNT2, WRNIP1, XK, XPO7, YRDC, YTHDF1, YTHDF3, ZBP1, ZBTB40, ZBTB48, ZBTB7A, ZC3H3, ZC4H2, ZCCHC3, ZCCHC4, ZDHHC1,
ZDHHC22, ZFP36, ZFP69B, ZFYVE19, ZFYVE21, ZFYVE28, ZG16, ZG16B, ZNF10, ZNF263, ZNF341, ZNF37A, ZNF385B, ZNF418, ZNF451, ZNF501, ZNF513, ZNF655, ZNF750, ZNF777, ZNF804A, ZNF83, ZNF91, ZNHIT3, ZPR1

Gene set: INTRACELLULAR ANATOMICAL STRUCTURE
